positive regulation of acute inflammatory response
Canis lupus familiaris, Gene Ontology annotations

Any process that activates or increases the frequency, rate, or extent of an acute inflammatory response.

Identifier: GO:0002675
Synonyms: up regulation of acute inflammatory response; up-regulation of acute inflammatory response; upregulation of acute inflammatory response
Parent terms: is a regulation of acute inflammatory response; is a positive regulation of inflammatory response
Regulates: positively regulates acute inflammatory response
Child terms with annotated genes: positive regulation of acute inflammatory response to antigenic stimulus (2); positive regulation of acute inflammatory response to non-antigenic stimulus (2); positive regulation of fever generation (2)
Aspect: biological process
Evidence codes: IEA electronic annotation

Genes annotated directly (1):
- IL6 (interleukin 6): involved in, IEA

Further genes annotated to more specific terms (6):
A0A8I3MKX3 CCR7 FFAR2 TNF TNFRSF11A ZP3
